Phenotype: impaired exercise endurance
Species: Mus musculus
Database: Mouse Genome Informatics, Mammalian Phenotype annotations of single-gene genotypes
Description: impaired performance during controlled physical activity
Identifier: MP:0012106
Parent terms: is a abnormal exercise endurance; is a fatigue
Child terms with annotated genes: decreased aerobic running capacity (15)

Genes whose perturbation gives this phenotype (54):
- Coq8a (coenzyme Q8A): Coq8a<tm1.1Ics>/Coq8a<tm1.1Ics> PMID:27499294
- Ccr5 (C-C motif chemokine receptor 5): Ccr5<tm1Kuz>/Ccr5<tm1Kuz> PMID:26740279
- Pus1 (pseudouridine synthase 1): Pus1<tm1.1Mdf>/Pus1<tm1.1Mdf> PMID:27197761
- Pfkm (phosphofructokinase, muscle): Pfkm<tm1Fbos>/Pfkm<tm1Fbos> PMID:19696889
- Mybpc2 (myosin binding protein C, fast-type): Mybpc2<tm1Ssad>/Mybpc2<tm1Ssad> PMID:33888578
- Ark2n (arkadia (RNF111) N-terminal like PKA signaling regulator 2N): Ark2n<em1Wehi>/Ark2n<em1Wehi> PMID:35882232
- Slc6a6 (solute carrier family 6 (neurotransmitter transporter, taurine), member 6): Slc6a6<tm1Jaz>/Slc6a6<tm1Jaz> PMID:18407290
- Sprtn (SprT-like N-terminal domain): Sprtn<tm1Yjm>/Sprtn<tm1Yjm> PMID:25501849
- Ctcf (CCCTC-binding factor): Ctcf<em1Hyao>/Ctcf<+> PMID:38951485
- Npl (N-acetylneuraminate pyruvate lyase): Npl<em1Avps>/Npl<em1Avps> PMID:37390204
- Jsrp1 (junctional sarcoplasmic reticulum protein 1): Jsrp1<tm1Zor>/Jsrp1<tm1Zor> PMID:18077436
- Coa8 (cytochrome c oxidase assembly factor 8): Coa8<em1Zev>/Coa8<em1Zev> PMID:30552096
- Cav2 (caveolin 2): Cav2<tm1Mls>/Cav2<tm1Mls> PMID:11884617
- Ncoa3 (nuclear receptor coactivator 3): Ncoa3<tm1Jxu>/Ncoa3<tm1Jxu> PMID:18957541
- Dmd (dystrophin, muscular dystrophy): Dmd<mdx>/Dmd<mdx> PMID:17668421
- Col13a1 (collagen, type XIII, alpha 1): Col13a1<tm1Pih>/Col13a1<tm1Pih> PMID:11583983
- Pnpla8 (patatin-like phospholipase domain containing 8): Pnpla8<tm1Rigr>/Pnpla8<tm1Rigr> PMID:17923475
- Sco2 (SCO2 cytochrome c oxidase assembly protein): Sco2<tm1.1Easc>/Sco2<tm2.1Easc> PMID:19837698
- Aplnr (apelin receptor): Aplnr<tm1.1Tq>/Aplnr<tm1.1Tq> PMID:19767528
- Gyg1 (glycogenin 1): Gyg1<tm1a(KOMP)Wtsi>/Gyg1<tm1a(KOMP)Wtsi> PMID:28683291
- Ttn (titin): Ttn<tm1.1Hgra>/Ttn<tm1.1Hgra> PMID:23709671; Ttn<tm2.1Hgra>/Ttn<tm2.1Hgra> PMID:25246556
- Agl (amylo-1,6-glucosidase, 4-alpha-glucanotransferase): Agl<tm1Geno>/Agl<tm1Geno> PMID:25092169
- Cdk5rap1 (CDK5 regulatory subunit associated protein 1): Cdk5rap1<tm1.2Tomik>/Cdk5rap1<tm1.2Tomik> PMID:25738458
- Dhtkd1 (dehydrogenase E1 and transketolase domain containing 1): Dhtkd1<tm1Zgwg>/Dhtkd1<tm1Zgwg> PMID:29661920
- Syne1 (spectrin repeat containing, nuclear envelope 1): Syne1<tm1.1Chen>/Syne1<tm1.1Chen> PMID:19864491
- Aldh2 (aldehyde dehydrogenase 2, mitochondrial): Aldh2<tm1Dmro>/Aldh2<+> PMID:29677191
- Slc16a3 (solute carrier family 16 (monocarboxylic acid transporters), member 3): Slc16a3<tm1Tac>/Slc16a3<tm1Tac> PMID:31837519
- Cav1 (caveolin 1, caveolae protein): Cav1<tm1Mls>/Cav1<tm1Mls> PMID:11457855; Cav1<tm1Kur>/Cav1<tm1Kur> PMID:11498544
- Apln (apelin): Apln<tm1Tq>/Apln<tm1Tq> PMID:19767528; Apln<tm1Tq>/Y PMID:19767528
- Ppargc1b (peroxisome proliferative activated receptor, gamma, coactivator 1 beta): Ppargc1b<tm1.1Dpk>/Ppargc1b<tm1.1Dpk> PMID:18628400
- Ostn (osteocrin): Ostn<tm1.1Geno>/Ostn<tm1.1Geno> PMID:26668395
- Bub1b (BUB1B, mitotic checkpoint serine/threonine kinase): Bub1b<tm2.1Jvd>/Bub1b<+> PMID:23300461; Bub1b<tm1Jvd>/Bub1b<tm3.1Jvd> PMID:31738183; Bub1b<tm1Jvd>/Bub1b<tm1Jvd> PMID:31738183
- Mterf2 (mitochondrial transcription termination factor 2): Mterf2<Gt(OST453159)Lex>/Mterf2<Gt(OST453159)Lex> PMID:19490905
- Chchd10 (coiled-coil-helix-coiled-coil-helix domain containing 10): Chchd10<em8Lutzy>/Chchd10<em8Lutzy> PMID:30877432; Chchd10<em8Lutzy>/Chchd10<+> PMID:30877432; Chchd10<em3Dpn>/Chchd10<em3Dpn> PMID:35700042
- Mcu (mitochondrial calcium uniporter): Mcu<Gt(IST11669F8)Tigm>/Mcu<Gt(IST11669F8)Tigm> PMID:24212091
- Des (desmin): Des<tm1Cap>/Des<tm1Cap> PMID:10591032
- Dcaf6 (DDB1 and CUL4 associated factor 6): Dcaf6<tm1.1Ntuy>/Dcaf6<tm1.1Ntuy> PMID:26430214
- Mettl21c (methyltransferase 21C, AARS1 lysine): Mettl21c<tm1.1Krug>/Mettl21c<tm1.1Krug> PMID:29719249
- Vgll2 (vestigial like family member 2): Vgll2<tm1Tm>/Vgll2<tm1Tm> PMID:28769032
- Nln (neurolysin (metallopeptidase M3 family)): Nln<Gt(NPX481)Byg>/Nln<Gt(NPX481)Byg> PMID:24719317
- Nebl (nebulette): Nebl<tm1.1Epu>/Nebl<tm1.1Epu> PMID:33861145
- Bex1 (brain expressed X-linked 1): Bex1<Gt(OST125186)Lex>/Bex1<Gt(OST125186)Lex> PMID:17884015
- Neu2 (neuraminidase 2): Neu2<em1Kyp>/Neu2<em1Kyp> PMID:35217678
- Gnao1 (guanine nucleotide binding protein, alpha O): Gnao1<em2Rneu>/Gnao1<+> PMID:31907305
- Il10 (interleukin 10): Il10<tm1Cgn>/Il10<tm1Cgn> PMID:18650318
- Fhl1 (four and a half LIM domains 1): Fhl1<tm1.1Mihi>/Y PMID:25274776
- Mtmr14 (myotubularin related protein 14): Mtmr14<tm1Ckq>/Mtmr14<tm1Ckq> PMID:19465920
- Slc18a3 (solute carrier family 18 (vesicular monoamine), member 3): Slc18a3<tm1Mca>/Slc18a3<tm1Mca> PMID:16950158
- Ache (acetylcholinesterase): Ache<tm4Pata>/Ache<tm4Pata> PMID:16289062
- Ank1 (ankyrin 1, erythroid): Ank1<tm1Vso>/Ank1<tm1Vso> PMID:25354526
- Orm1 (orosomucoid 1): Orm1<tm1Smoc>/Orm1<tm1Smoc> PMID:26740279
- Adck2 (aarF domain containing kinase 2): Adck2<tm1(KOMP)Vlcg>/Adck2<+> PMID:31480808
- Pacsin2 (protein kinase C and casein kinase substrate in neurons 2): Pacsin2<tm1.1Cgn>/Pacsin2<tm1.1Cgn> PMID:29107716
- Prkab2 (protein kinase, AMP-activated, beta 2 non-catalytic subunit): Prkab2<tm1.1Grst>/Prkab2<tm1.1Grst> PMID:20855892; Prkab2<Gt(AL0483)Wtsi>/Prkab2<Gt(AL0483)Wtsi> PMID:22586267

Further genes annotated to more specific terms (13):
Slc6a8, Cox7a2l, Gprasp3, Cacna1s, Mss51, Sgcd, Ppard, Kcnj11, Eef1d, Cacna1c, Cap2, Slc25a25, Pygm
